Organism: Mus musculus
Source: Gene Ontology annotations
Aspect: biological process
Evidence codes: IEA electronic annotation; ISO sequence orthology

Genes annotated directly (2):
- Abl1 (Abl proto-oncogene 1, non-receptor tyrosine kinase): involved in, IEA; ISO
- Hhex (hematopoietically expressed homeobox): involved in, ISO

Further genes annotated to more specific terms (16):
Blm Ercc3 Hmgb1 Hmgb2 Hmgb3 Hnrnpa2b1 Mterf1a Mterf1b Tdrd3 Top1 Top1mt Top2a Top2b Top3a Top3b Wrn

GO term: DNA conformation change
A cellular process that results in a change in the spatial configuration of a DNA molecule. A conformation change can bend DNA, or alter the, twist, writhe, or linking number of a DNA molecule.
Identifier: GO:0071103
Synonyms: DNA conformation modification
Parent terms: is a chromosome organization
Child terms with annotated genes: DNA topological change (9); DNA geometric change (7)
